Set: MP_ABNORMAL_NEGATIVE_T_CELL_SELECTION
Species: Mus musculus
Database: MSigDB 2026.2.Mm, Mammalian Phenotype Ontology
Description: any anomaly in the process of elimination of immature T cells which react strongly with self-antigens
Exact source: MP:0004918

Members (16):
Cyrib, Fas, Zap70, Il6st, Immp2l, Tnfrsf25, Ptpn2, Tnfsf10, Il2rb, Cd40lg, Ccl21a, Fyn, Vav1, Tnfrsf11a, Lcp2, Themis
